# HPAFII

Organism: Homo sapiens
Source: Harmonizome dataset CCLE Cell Line Gene Mutation Profiles
Set type: cell line
Association: gene-cell line associations by mutation of gene in cell line
Measurement: gene mutation by hybrid capture sequencing

Genes (73):
- MAML3 (mastermind like transcriptional coactivator 3)
- GRIA3 (glutamate ionotropic receptor AMPA type subunit 3)
- CSNK1G2 (casein kinase 1 gamma 2)
- MAP3K14 (mitogen-activated protein kinase kinase kinase 14)
- PMS1 (PMS1 homolog 1, mismatch repair system component)
- MSH3 (mutS homolog 3)
- EIF2AK2 (eukaryotic translation initiation factor 2 alpha kinase 2)
- MAPK14 (mitogen-activated protein kinase 14)
- MAP3K1 (mitogen-activated protein kinase kinase kinase 1)
- TP53 (tumor protein p53)
- CDK17 (cyclin dependent kinase 17)
- ADAM28 (ADAM metallopeptidase domain 28)
- ETV1 (ETS variant transcription factor 1)
- KALRN (kalirin RhoGEF kinase)
- FMN2 (formin 2)
- DTX1 (deltex E3 ubiquitin ligase 1)
- PIK3C2G (phosphatidylinositol-4-phosphate 3-kinase catalytic subunit type 2 gamma)
- PGR (progesterone receptor)
- PRKG1 (protein kinase cGMP-dependent 1)
- TTK (TTK protein kinase)
- STAT1 (signal transducer and activator of transcription 1)
- MLLT6 (MLLT6, PHD finger containing)
- PRKDC (protein kinase, DNA-activated, catalytic subunit)
- CLTCL1 (clathrin heavy chain like 1)
- MLH1 (mutL homolog 1)
- TGFBR1 (transforming growth factor beta receptor 1)
- NEK3 (NIMA related kinase 3)
- MAST4 (microtubule associated serine/threonine kinase family member 4)
- FLI1 (Fli-1 proto-oncogene, ETS transcription factor)
- MAPK10 (mitogen-activated protein kinase 10)
- MAPKAPK3 (MAPK activated protein kinase 3)
- AKAP12 (A-kinase anchoring protein 12)
- TTN (titin)
- MAP3K19 (mitogen-activated protein kinase kinase kinase 19)
- NOTCH4 (notch receptor 4)
- JUND (JunD proto-oncogene, AP-1 transcription factor subunit)
- HIF1A (hypoxia inducible factor 1 subunit alpha)
- RASGRF1 (Ras protein specific guanine nucleotide releasing factor 1)
- ADGRG4 (adhesion G protein-coupled receptor G4)
- NFIA (nuclear factor I A)
- NPM1 (nucleophosmin 1)
- VEGFC (vascular endothelial growth factor C)
- MYLK (myosin light chain kinase)
- PDE4DIP (phosphodiesterase 4D interacting protein)
- NCAM1 (neural cell adhesion molecule 1)
- RECQL4 (RecQ like helicase 4)
- PAX3 (paired box 3)
- MTMR11 (myotubularin related protein 11)
- STK31 (serine/threonine kinase 31)
- RPS6KL1 (ribosomal protein S6 kinase like 1)
- KLK7 (kallikrein related peptidase 7)
- NUP214 (nucleoporin 214)
- TNNI3K (TNNI3 interacting kinase)
- CYP1B1 (cytochrome P450 family 1 subfamily B member 1)
- CEP43 (centrosomal protein 43)
- WDHD1 (WD repeat and HMG-box DNA binding protein 1)
- ALPK2 (alpha kinase 2)
- ILK (integrin linked kinase)
- KRAS (KRas proto-oncogene, GTPase)
- ADCK1 (aarF domain containing kinase 1)
- TP63 (tumor protein p63)
- AKAP9 (A-kinase anchoring protein 9)
- BRD2 (bromodomain containing 2)
- ADAM17 (ADAM metallopeptidase domain 17)
- FGF20 (fibroblast growth factor 20)
- CDK11B (cyclin dependent kinase 11B)
- NR1H2 (nuclear receptor subfamily 1 group H member 2)
- FZD1 (frizzled class receptor 1)
- EPHA6 (EPH receptor A6)
- CACNB2 (calcium voltage-gated channel auxiliary subunit beta 2)
- AAK1 (AP2 associated kinase 1)
- BIRC6 (baculoviral IAP repeat containing 6)
- DDB2 (damage specific DNA binding protein 2)
